Organism: Drosophila melanogaster
Source: FlyEnrichr library GO Biological Process GeneRIF
Set type: genes linked to the term through PubMed papers that mention both

Genes (10):
N, p115, 249869, Cdk1, numb, CoRest, fu, Tctp, dpp, spdo

Gene set: positive regulation of mitotic nuclear division (GO:0045840)
